Organism: Homo sapiens
Source: Enrichr library PanglaoDB Augmented 2021
Set type: marker genes of a cell type
Resource: https://panglaodb.se/

Genes (164):
FBXO44, MAPK4, SYN1, RTN2, ATP2B3, BBC3, KCTD8, NEFL, ELAVL3, NKAIN3, TMEM196, DTX1, GALNT14, SCRT1, GAL3ST3, TMEM59L, STMN4, GALNT9, SLC35F1, CELF3, ABCG4, POU4F1, NHLH2, MTUS2, SHD,
ADGRA1, SULT4A1, PURG, SNCG, APLP1, POU4F2, GDAP1L1, GRIA2, IRX6, FXYD7, CDK5R2, OLFM3, DNER, INA, CPNE5, STMN2, KCNC1, NGF, ADGRB3, TMEM179, GALNTL6, TMEM151B, MAB21L2, ASTN1, SNAP25,
SLC8A2, LINGO1, VSTM2B, DCTN1, ZCCHC12, MAP6, CRHR1, CLVS2, RBFOX1, ISL1, TMEM163, BARHL2, NDRG4, IGLON5, BRINP1, GGT7, CDK14, GRIP1, SNX16, EVC2, CAMKV, BRSK1, LRRTM1, SRRM3, OPCML,
PIANP, ST8SIA3, ASIC2, CCDC184, SLITRK1, ACTL6B, BTBD10, CA10, SLC17A6, AKAP7, CHRNA6, KIF5A, RBPMS, CCDC177, BRSK2, CNTN2, STOML1, CNTFR, SIX6, RGS8, TOX2, NACAD, NCAN, BSN, RBPMS2,
REEP2, DPP10, NYAP1, LY6H, SYT16, MAGEL2, PAK5, EFNA3, RNU1-1, ERC2, POU6F2, YDJC, KCNQ2, ABLIM3, NARF, KIF1A, TTBK1, ZDHHC22, CHRNB3, ATF6B, CSDC2, GPHN, FBLL1, MMD2, CACNA1B,
CPNE4, THEM4, PRKCA, SNAP91, SYT4, SH3GL2, TCEAL2, NEFM, LHFPL5, CELF5, SMIM18, JPH3, LRRC4B, CHRNA4, PTPN5, CRMP1, ADCYAP1R1, FGF12, NXPH1, DUSP26, CACNG7, GAP43, HPCA, PLPPR5, C11orf87,
IRX5, SLC29A4, HRH3, CACNB3, CALY, SCAPER, TTLL1, PSD2, PCDH8, KLHDC8A, NELL1, SNCB, TAGLN3, TCEAL5

Gene set: Retinal Ganglion Cells
